Organism: Schizosaccharomyces pombe
Source: PomBase single-locus phenotype annotations

Genes whose perturbation gives this phenotype (2):
- mcl1 (DNA polymerase alpha accessory factor Mcl1): mcl1-101 (amino_acid_mutation, Not assayed or wild type, Chromatin immunoprecipitation experiment) PMID:18493607
- pol1 (DNA-directed DNA polymerase alpha catalytic subunit POL1): swi7-H4 (unknown, Not assayed or wild type, Chromatin immunoprecipitation experiment) PMID:18493607

Phenotype: increased histone H4-K5 acetylation at centromere central core during vegetative growth
A cellular process phenotype observed in the vegetative growth phase of the life cycle in which acetylation of lysine at position 5 of histone H4 at the central core of the centromeric regions occurs to a greater extent than normal.
Identifier: FYPO:0007312
Synonyms: increased histone H4-K5 acetylation at centromeric central core during vegetative growth; increased histone H4K5 acetylation at centromere central core during vegetative growth
Parent terms: is a increased histone H4 acetylation during vegetative growth; is a increased histone H4-K5 acetylation during vegetative growth
